# Recurrent Cushing Disease

Organism: Homo sapiens
Source: DisGeNET, all sources
Class: Disease or Syndrome

Score below 0.1, mostly text-mined (6):
POMC, SERPINA6, PRKCD, SMS, GBA3, RSS

UMLS: C4727182
